GO term: 5'-3' RNA polymerase activity
Species: Rattus norvegicus
Database: Gene Ontology annotations
Description: Catalysis of the reaction: nucleoside triphosphate + RNA(n) = diphosphate + RNA(n+1); the synthesis of RNA from ribonucleotide triphosphates in the presence of a nucleic acid template, via extension of the 3'-end.
Identifier: GO:0034062
Parent terms: is a RNA polymerase activity
Child terms with annotated genes: DNA-directed RNA polymerase activity (27); RNA-directed RNA polymerase activity (3)
Aspect: molecular function
Evidence codes: EXP inferred from experiment; IEA electronic annotation; ISO sequence orthology; ISS sequence or structural similarity

Genes annotated directly (6):
- Polr1b (RNA polymerase I subunit B): enables, EXP PMID:9422795; ISS; IEA; ISO
- Polr1a (RNA polymerase I subunit A): enables, ISS; IEA; ISO
- Polr2b (RNA polymerase II subunit B): enables, ISO
- Polr2a (RNA polymerase II subunit A): enables, IEA; ISO
- Polr3a (RNA polymerase III subunit A): enables, IEA; ISO
- Polr3b (RNA polymerase III subunit B): enables, ISO

Further genes annotated to more specific terms (22):
- Polr1d (RNA polymerase I and III subunit D)
- Polr2sl1 (RNA polymerase II, I and III subunit like 1)
- Tert (telomerase reverse transcriptase)
- Polrmt (RNA polymerase mitochondrial)
- Polr2f (RNA polymerase II, I and III subunit F)
- Primpol (primase and DNA directed polymerase)
- Crcp (CGRP receptor component)
- Polr2i (RNA polymerase II subunit I)
- Polr2c (RNA polymerase II subunit C)
- Polr2e (RNA polymerase II, I and III subunit E)
- Polr3k (RNA polymerase III subunit K)
- Polr2h (RNA polymerase II, I and III subunit H)
- LOC134479640 (DNA primase small subunit)
- Prim1 (DNA primase subunit 1)
- Prim2 (DNA primase subunit 2)
- Polr1h (RNA polymerase I subunit H)
- Polr1c (RNA polymerase I and III subunit C)
- Polr3h (RNA polymerase III subunit H)
- Polr2l (RNA polymerase II, I and III subunit L)
- Polr2j (RNA polymerase II subunit J)
- Polr2k (RNA polymerase II, I and III subunit K)
- LOC120098305 (DNA-directed RNA polymerases I, II, and III subunit RPABC3-like)
